Organism: Homo sapiens
Source: Enrichr library CellMarker Augmented 2021
Set type: marker genes of a cell type
Resource: http://biocc.hrbmu.edu.cn/CellMarker/

Genes (93):
JARID2, SPN, MS4A3, MED28, DLK1, KEL, ZNF445, RBM28, TRIM24, ATAD5, ANKLE1, DPPA4, RHOXF2, LPO, NANOG, CTCFL, PRG2, TTYH1, DDX25, SCG3, CCDC169, KCNN1, USP49, PCDH11X, SEC14L6,
ZRANB3, LYRM4, PLCXD1, MEIOB, TFR2, PLPPR3, TVP23A, ZNF660, RHAG, CA14, ZNF273, PTPRVP, EMC3-AS1, PRTN3, RNASEH1P1, ATCAY, ZNF280B, PDCD6IPP2, BNIP3P41, HBBP1, ASH2L, IL40, CALN1, AZU1, GYPA,
PCYT1B, SLC1A6, ACSBG1, SUZ12P1, FOXL2NB, ZNF714, ABCB10P3, HIC2, PPP1R27, HBZ, SIGLEC26P, GABRG3, LIN28B, NR5A1, ORC6, LIN28A, MYB, SYCP2L, BCAT1, NR6A1, ZNF431, TRIM71, ZNF850, ZNF519, ICAM4,
DNM1P46, SHISA7, STAR, ATP6V0A2, CCDC27, ADD2, ABCB10P4, WDR12, ASIC4, ARID3A, ZKSCAN3, PRSS57, TSSC2, SCAI, TGM5, CDH9, TMEM266, SLC2A14

Gene list: Leydig cell:Testis
